ROCK1 (Rho associated coiled-coil containing protein kinase 1)
Homo sapiens, PTMsigDB

Category: kinase substrate sites from in vitro kinase-to-phosphosite screens

Substrates and sites (33):
- CTTN (cortactin): T401
- HNRNPU (heterogeneous nuclear ribonucleoprotein U): S780
- PLEKHA5 (pleckstrin homology domain containing A5): S363
- YBX3 (Y-box binding protein 3): T158
- OFD1 (OFD1 centriole and centriolar satellite protein): S859
- TUBB (tubulin beta class I): S40
- PA2G4 (proliferation-associated 2G4): T377
- ANXA5 (annexin A5): T8
- PABPC1 (poly(A) binding protein cytoplasmic 1): T379
- MARK3 (microtubule affinity regulating kinase 3): S42
- SRSF6 (serine and arginine rich splicing factor 6): S297
- HSPA4 (heat shock protein family A (Hsp70) member 4): S76
- RPS28 (ribosomal protein S28): S23
- MAP3K7 (mitogen-activated protein kinase kinase kinase 7): S412
- SVIL (supervillin): T426
- PAWR (pro-apoptotic WT1 regulator): S162; T163
- CSDE1 (cold shock domain containing E1): T761
- RPS7 (ribosomal protein S7): S119; T121
- URI1 (URI1 prefoldin like chaperone): S354
- RPL23A (ribosomal protein L23a): T42
- LMNA (lamin A/C): S282
- COBL (cordon-bleu WH2 repeat protein): T1230
- PPP1R12A (protein phosphatase 1 regulatory subunit 12A): S844; T637; T641
- FNBP1L (formin binding protein 1 like): S431
- GPS1 (G protein pathway suppressor 1): S464
- NHSL3 (NHS like 3): S161; T162
- JPT2 (Jupiter microtubule associated homolog 2): S45
- MKI67 (marker of proliferation Ki-67): S648
- EIF1 (eukaryotic translation initiation factor 1): T43
- FXR2 (FMR1 autosomal homolog 2): S504; T610
- SNRPA1 (small nuclear ribonucleoprotein polypeptide A'): S212
- PPIA (peptidylprolyl isomerase A): T157
- CNPY2 (canopy FGF signaling regulator 2): S74
